Structure: ventral ganglion
Species: Caenorhabditis elegans
Database: Alliance of Genome Resources curated wild-type expression
Description: ganglion lies beside the nerve ring in the head, just anterior of the retrovesicular ganglion. It contains about 20 interneuron and motorneuron cell bodies that all send their neuronal processes into the ring. The cell bodies are divided into two groups by the intrusion of the excretory duct and canal. The cells are bounded by a basal lamina which physically separates them from the lateral ganglion even though they are adjacent to one another.
Identifier: WBbt:0005298
Parent terms: is a head ganglion
Child terms with annotated genes: ventral ganglion (post) (209); ventral ganglion (ant) (191)
Further genes annotated only to more specific terms: 306

Genes expressed here (30):
- ZK643.5 (uncharacterized protein): (Nematoda Life Stage, in situ reporter) PMID:7581455
- nmgp-1 (Neuronal Membrane GlycoProtein): (adult hermaphrodite Ce, in situ reporter) PMID:34816431
- daf-4 (Cell surface receptor daf-4;Serine/threonine-protein kinase receptor;receptor protein serine/threonine kinase): (Nematoda Life Stage, in situ reporter) PMID:10887089
- str-247 (Seven TM Receptor): (Nematoda Life Stage, in situ reporter) PMID:29293491
- skn-1 (BZIP domain-containing protein;Protein skinhead-1): (Nematoda Life Stage, in situ reporter) PMID:28459841
- sra-11 (Serpentine receptor class alpha-11): (Nematoda Life Stage, in situ reporter) PMID:29293491
- srh-100 (Serpentine Receptor, class H): (Nematoda Life Stage, in situ reporter) PMID:29293491
- srab-3 (Serpentine Receptor, class AB (class A-like)): (Nematoda Life Stage, in situ reporter) PMID:29293491
- sri-36 (Serpentine Receptor, class I): (Nematoda Life Stage, in situ reporter) PMID:29293491
- tba-1 (Tubulin alpha chain): (Nematoda Life Stage, immunohistochemistry) PMID:7742369
- str-236 (Seven TM Receptor): (Nematoda Life Stage, in situ reporter) PMID:29293491
- qui-1 (Protein qui-1): (Nematoda Life Stage, in situ reporter) PMID:14988722
- gpa-2 (Guanine nucleotide-binding protein alpha-2 subunit): (Nematoda Life Stage, immunohistochemistry) PMID:15342507
- mek-1 (Dual specificity mitogen-activated protein kinase kinase mek-1): (Nematoda Life Stage, in situ reporter) PMID:11013217
- srh-270 (Serpentine Receptor, class H): (Nematoda Life Stage, in situ reporter) PMID:29293491
- cam-1 (Tyrosine-protein kinase receptor cam-1): (Nematoda Life Stage, in situ reporter) PMID:10556063
- arrd-15 (Arrestin C-terminal-like domain-containing protein;Arrestin domain-containing protein 15): (Nematoda Life Stage, in situ reporter) PMID:7581455
- nhx-5 (Sodium/hydrogen exchanger): (Nematoda Life Stage, in situ reporter) PMID:12021279
- srx-17 (7TM GPCR serpentine receptor class x (Srx) domain-containing protein): (Nematoda Life Stage, in situ reporter) PMID:29293491
- unc-87 (Protein unc-87): (Nematoda Life Stage, in situ reporter) PMID:25717181
- pes-7 (Calponin-homology (CH) domain-containing protein): (Nematoda Life Stage, in situ reporter) PMID:8364222
- srj-25 (Serpentine Receptor, class J): (Nematoda Life Stage, in situ reporter) PMID:29293491
- daf-1 (Cell surface receptor daf-1): (Nematoda Life Stage, in situ reporter) PMID:10887089
- srm-1 (Serpentine Receptor, class M): (Nematoda Life Stage, in situ reporter) PMID:29293491
- srj-13 (Serpentine Receptor, class J): (Nematoda Life Stage, in situ reporter) PMID:29293491
- pkc-1 (Protein kinase C;Protein kinase C-like 1B): (Nematoda Life Stage, in situ reporter) PMID:8132661
- egl-44 (TEA domain-containing protein;Transcription enhancer factor-like protein egl-44): (Nematoda Life Stage, in situ reporter) PMID:11274062
- sru-8 (Serpentine Receptor, class U): (Nematoda Life Stage, in situ reporter) PMID:29293491
- ceh-32 (Homeobox protein ceh-32): (Nematoda Life Stage, immunohistochemistry) PMID:11476572
- C54D10.5 (G-protein coupled receptors family 1 profile domain-containing protein): (Nematoda Life Stage, in situ reporter) PMID:28108553
